Organism: Sus scrofa
Source: Gene Ontology annotations
Aspect: biological process
Evidence codes: IBA biological aspect of ancestor; IEA electronic annotation

Genes annotated directly (2):
- ERCC4 (ERCC excision repair 4, endonuclease catalytic subunit): involved in, IBA; IEA
- XPA (XPA, DNA damage recognition and repair factor): involved in, IBA

GO term: nucleotide-excision repair involved in interstrand cross-link repair
Any nucleotide-excision repair that is involved in interstrand cross-link repair.
Identifier: GO:1901255
Synonyms: NER involved in ICL repair; NER involved in interstrand cross-link repair; nucleotide-excision repair involved in ICL repair
Parent terms: is a nucleotide-excision repair; part of interstrand cross-link repair
